Organism: Homo sapiens
Source: Probes & Drugs

Targets (11):
- CACNA1B (calcium voltage-gated channel subunit alpha1 B): cellular pActivity 4.1
- CCNB1 (cyclin B1): biochemical pActivity 7.7
- CCNB2 (cyclin B2): biochemical pActivity 7.7
- CCNB3 (cyclin B3): biochemical pActivity 7.7
- CCNE1 (cyclin E1): cellular pActivity 7.3
- CCNT1 (cyclin T1): biochemical pActivity 6.09
- CDK1 (cyclin dependent kinase 1): biochemical pActivity 7.7
- CDK2 (cyclin dependent kinase 2): cellular pActivity 7.3
- CDK5 (cyclin dependent kinase 5): biochemical pActivity 6.57
- CDK5R1 (cyclin dependent kinase 5 regulatory subunit 1): biochemical pActivity 6.57
- CDK9 (cyclin dependent kinase 9): biochemical pActivity 6.09

Compound: OLOMOUCINE II
